CLIC2
Homo sapiens, Harmonizome dataset Pathway Commons Protein-Protein Interactions

chloride intracellular channel 2. This gene encodes a chloride intracellular channel protein. Chloride channels are a diverse group of proteins that regulate fundamental cellular processes including stabilization of cell membrane potential, transepithelial transport, maintenance of intracellular pH, and regulation of cell volume. This protein may play a role in inhibiting the function of ryanodine receptor 2. A mutation in this gene is the cause of X-linked mental retardation-32. [provided by RefSeq, Aug 2013] (NCBI Entrez Gene Database, 1193)

Link: http://www.ncbi.nlm.nih.gov/gene/1193
Set type: interacting protein
Association: protein-protein associations from low-throughput or high-throughput protein-protein interaction data
Measurement: association by data aggregation

Genes (490):
AARS1 ABCF1 ACACA ACLY ACOT13 ACTA2 ACTBL2 ACTG2 ACTN2 ACTN3 ACTN4 ACTR3 AFDN AHNAK AIMP2 AKAP9 AKR1C1 ALDH1B1 ALDOA ALYREF ANP32B ANXA1 ANXA2 AP2A1 AP2A2
AP2B1 AP2M1 APOBEC3C ARF6 ARHGEF1 ARL2 ARPC3 ARPC4 ATP5F1A ATP5F1B ATP5F1C ATP6V1B2 BAG2 BAG6 BMP2K BROX BZW2 C1QBP CACYBP CALD1 CALM1 CAMK2A CAMK2B CAMK2D CAMK2G
CAND1 CAP1 CAPZA1 CAPZB CBX3 CCT2 CCT4 CCT5 CELF2 CFL1 CKAP5 CLIC5 CLNS1A CLTB CLTC CNGA1 CNGB1 CNN2 CNOT1 COMT COPB1 COPE CORO1B CORO1C CPLX1
CPNE1 CPSF6 CPSF7 CSNK2A1 CSNK2B DAB2 DDX1 DDX18 DDX47 DDX6 DES DHX15 DHX30 DIAPH1 DIMT1 DLD DLG4 DMD DNAJB1 ECPAS EEF1B2 EEF2 EFTUD2 EIF2S3 EIF3B
EIF3F EIF3K EIF4A1 EIF4H EIF5 EIF5B ELAVL1 EMG1 ENO1 EPB41 EPN1 EPS15 ERLIN2 ESYT1 ESYT2 FARSB FAU FDFT1 FEN1 FERMT3 FLNA FLNB FLOT1 FLOT2 FN1
FSCN1 FUS G6PD GALE GAR1 GART GDI2 GLRX3 GLUD1 GMPS GNAI3 GRIN1 GRIN2A GRIN2B GRIN2C GRIN2D GSTK1 GSTO1 GTPBP4 H1-5 H2AC1 H2AZ2 H2BC11 H2BC12L HADHA
HDAC1 HMGA1 HMGB1 HMGB2 HNRNPDL HNRNPF HNRNPH2 HNRNPK HSPA1B HSPA5 HSPG2 IDI1 IGF2BP3 IGF2R ILF3 ILK IMPDH2 IPO4 IPO5 IQGAP1 ITGA1 ITGA4 ITGA5 ITGAV ITGB1
ITGB5 KANK2 KARS1 KIDINS220 KPNA2 KPNB1 KRT1 KRT10 KRT18 KRT2 KRT31 KRT5 LASP1 LCP1 LDHA LDHB LGALS1 LMOD1 LRBA LRRC59 LSM12 MACF1 MAP4 MAPRE1 MCM2
MCM3 MCM6 MDH2 MDN1 MPP1 MRPL13 MRPS23 MRPS28 MRPS34 MRPS6 MRTO4 MSN MYBPC1 MYBPC2 MYBPC3 MYH10 MYH11 MYH3 MYH6 MYH8 MYH9 MYL1 MYL12B MYL2 MYL3
MYL4 MYL6 MYL6B MYL9 NAA15 NACA NAPA NAPG NARS1 NAT10 NCBP1 NDUFA2 NDUFA5 NDUFA9 NDUFS3 NDUFV2 NEB NECAP2 NEDD4 NEDD4L NEFL NFATC1 NFATC2 NFATC3 NHP2
NOP58 NPM1 NUCLEOLIN NUP155 NUP205 NUP210 OLA1 PA2G4 PAFAH1B2 PAICS PCNA PDAP1 PDCD10 PDCD5 PDHB PDIA6 PDLIM5 PELP1 PFKL PFKP PGAM5 PGK1 PHB1 PHGDH PI4KA
PICALM PKM PLA2G4A POLR1C POLR2C PPFIA1 PPFIA2 PPFIA3 PPFIA4 PPID PPP1CA PPP2CA PPP2R1A PPP3CA PPP3CB PPP3R1 PRDX3 PRDX6 PRKCA PRKCB PRKCD PRKCZ PRMT1 PRMT5 PRPF19
PRPF4 PRPS2 PSMA2 PSMA5 PSMA6 PSMB1 PSMB2 PSMB3 PSMB5 PSMC6 PSMD11 PSMD13 PSMG1 PSMG2 PTGES3 PUF60 PXN PYGB PYGL PYGM QARS QKI RAB10 RAB11B RAB35
RAB3A RAB5C RAB7A RAC1 RAE1 RALY RAP1B RAP2B RASGRF1 RASGRF2 RASGRP1 RASGRP2 RASGRP4 RBBP4 RBM12 RCC1 RCC2 RHO RIMS1 RNH1 RPA1 RPA2 RPL10A RPL12 RPL13A
RPL14 RPL15 RPL21 RPL23A RPL24 RPL27A RPL28 RPL29 RPL31 RPL35 RPL36 RPL4 RPL5 RPL6 RPL7 RPL8 RPLP2 RPN1 RPS10 RPS15 RPS16 RPS23 RPS24 RPS25 RPS26
RPS7 RSU1 RTCB RTRAF RUVBL2 SAR1A SCRIB SEC22B SEC23B SEC24C SEC61B SEPTIN2 SEPTIN9 SET SF1 SF3A3 SF3B1 SIPA1 SLC17A7 SLC25A1 SLC3A2 SMAP2 SMCHD1 SNAP23 SNAP25
SND1 SNRNP70 SNRPA SNRPB SNRPD3 SNRPE SNU13 SORBS1 SORBS3 SPTBN1 SRI SRP14 SRSF1 SRSF3 SRSF9 SSB SSBP1 ST13 STIP1 STOM STON2 STX1A STX4 STXBP1 STXBP3
SUB1 SUPT5H SYNCRIP SYT1 SYT5 TARS1 TCAP TFAM TFRC TGM2 TK1 TKT TLN1 TMOD1 TNNC1 TNNC2 TNNI1 TNNI2 TNNI3 TNNT1 TNNT2 TNNT3 TPM1 TPM2 TPM3
TPM4 TPR TRAP1 TRAPPC2 TSPOAP1 TTC9C TTLL12 TTN TUBB4B TUBB6 U2AF1 UBC UBE2L3 UBE2M UBE2N UNC13B USP15 USP39 VAMP2 VAPA VASP VCL VIM VPS26A VPS28
VPS35 XPO1 XRCC5 XRCC6 YBX1 YES1 YTHDF2 YWHAB YWHAE YWHAG YWHAH YWHAQ YWHAZ ZW10 ZYX
